Gene list: 16877703-TableS2
Species: Homo sapiens
Database: Harmonizome dataset GeneSigDB Published Gene Signatures
Study: PMID:16877703
Link: http://genesigdb.org/genesigdb/signaturedetail.jsp?signatureId=16877703-TableS2
Set type: PubMedID
Association: gene-PubMedID associations by PubMedID of publication reporting gene signature
Measurement: association by data aggregation

Genes (226):
ACP3, ADAM28, ADGRF1, ADK, AGR2, AIG1, AKTIP, ANKRD22, ANXA9, AP1M2, ARAP2, ARFGEF3, ARHGDIB, ATP2C2, ATP5IF1, B3GNT3, BICDL2, BIK, BLNK, BSPRY, C1orf116, C1orf21, C6orf132, CAB39, CAPN8,
CAPS, CCDC149, CCDC57, CCNG2, CDC42, CDC50B, CDH1, CDH3, CDS1, CENPU, CGN, CLDN4, CLDN7, CLDN9, CNKSR1, COBLL1, COMT, COX19, CRACDL, CRYBG1, CRYBG2, CST6, CYP2J2, DAPP1, DDR1,
DOK7, DST, EHF, ELF3, ELMO3, EMB, ENDOD1, ENPP4, ENPP5, EPHA1, EPPK1, EPS8L1, EPS8L2, ERBB3, ERP27, ESRP2, EXPH5, FAM110A, FAM171B, FAM3C, FGD4, FGFBP1, FOXA1, FRMD4B, FXYD3,
GAB1, GALNT3, GCA, GCNT2, GNAS, GPR160, GPR87, GRAMD1C, GRHL1, GRHL2, GRHL3, GUCY1B1, GUK1, HMGCL, HS3ST1, HSD17B7, IKZF2, IRF6, ITGB6, KALRN, KCNMB4, KDF1, KIAA0040, KLC3, KLK6,
KRT15, KRT19, LAD1, LAMC2, LEMD1, LGALS9, LIMA1, LIPH, LMO7, LNX1, LRATD2, LRG1, LRRK1, LSR, MACC1, MAL2, MAPK13, MARVELD3, MBOAT1, MFSD6, MPP7, MPZL2, MPZL3, MROH1, MST1R,
MYH14, MYO1D, MYO6, NECTIN4, NHSL3, NPNT, OCLN, OVOL1, OVOL2, PDE5A, PEG10, PIK3IP1, PITPNM3, PLEKHA7, PLEKHF2, PPL, PRKCD, PRR15L, PRRG2, PRRG4, PRSS22, PRSS8, PSD4, PTK6, QSOX1,
RAB11FIP4, RAB25, RAB38, RAP2B, RASEF, RASGEF1B, RBM47, REPS2, RHOD, RIPK4, RNF114, RNF141, S100A14, S100A16, SCAMP2, SCEL, SERPINB5, SESTD1, SH3BGRL2, SH3YL1, SLC1A1, SLC2A12, SLC35A3, SLC44A3, SMAGP,
SMIM5, SMPDL3B, SPATA20, SPINK2, SPINT1, SPOPL, SPTLC3, SRCAP, SRPX2, ST14, STAP2, STARD10, STK39, SVIL, SYNE4, SYTL1, SYTL5, TACSTD2, TBC1D8B, TC2N, TJP2, TJP3, TMC4, TMC5, TMEM123,
TMEM125, TMEM40, TMEM45B, TMEM54, TMPRSS4, TSPAN1, TTC22, UNC13D, USP44, VAMP8, VAV3, VMA22, WDFY1, WEE1, WFDC3, WLS, ZDHHC21, ZIK1, ZMYM6, ZNF43, ZNF468, ZNF506, ZNF600, ZNF649, ZNF681,
ZNF91
